Gene set: PMC10209342-mmc9.xlsx-LFQ Sh2 diGly Down-LFQ Sh2 Proteins Decreased In Ubiquitination Used For Venn Diagrams
Species: Homo sapiens
Database: Enrichr library Rummagene signatures
Study: PMC10209342
Set type: gene sets mined from supplementary tables of open-access papers
Resource: https://rummagene.com/

Labelled down (164):
ABHD13, ACLY, ACO1, ACTN4, ACTR2, ADRM1, AKAP1, ALDOA, ARFGEF2, ARHGAP1, ARPC5, ASCC2, ATL2, ATP1A1, BAG2, BAZ2A, BCAP31, BIRC2, BSG, CALR, CAPN6, CBX3, CC2D1B, CISD1, CISD2,
CKAP5, CKS2, CMIP, COTL1, COX6B1, CUL7, CYB5B, DCAKD, DDB1, DDX21, DIABLO, DIP2B, DLG1, DNAJA1, DNAJC8, DNMT1, DYNC1H1, EIF3A, EIF3C, EIF3CL, EIF3G, ELMOD2, ENY2, EPHA2, EPRS1,
ERH, EXOSC6, FADS2, GCN1, GKAP1, GPS1, HIP1, HMGCR, HMGN5, HNRNPU, HSPA4, HSPD1, HTRA2, IDE, IL4R, IRGM, KIF15, KLHL9, LBR, LGALS1, MAGOHB, MCM7, MFAP3L, MINDY3, MOSPD2,
MSANTD3-TMEFF1, MSN, MYH9, MYO1E, NAA50, NIPAL1, NMRAL1, NT5C2, NUCLEOLIN, OBSL1, PABPC1, PABPC3, PCLAF, PCM1, PEG3, PKN2, PLEC, PLIN2, PLSCR1, PML, POR, PPIG, PPP2R1B, PRMT7, PRPF6,
PSIP1, PSMB3, PSMD13, PSMD2, PSMD6, RAB10, RAB1B, RAB1C, RALA, RANBP2, RBSN, RDH11, RNF168, RPL14, RPL18, RPL24, RPS10, RPS20, RPS21, SAE1, SCD, SCP2, SF1, SF3A3, SHMT2,
SLC12A7, SLC20A2, SLC25A5, SLC4A8, SLC6A6, SMARCAD1, SNRNP200, SOAT1, SOD2, SPAG5, SPTAN1, ST13, ST13P4, ST13P5, SUCLA2, SURF4, SYNCRIP, SYS1, TAX1BP1, TERF2, TEX10, TMEFF1, TNKS2, TOR1AIP2, TRAF2,
TXN, TYMS, UBAC2, UBE2C, UBE2D3, UBE2V2, UBFD1, UBXN4, UBXN7, UHRF1, USP22, VAMP8, WNT5A, ZNF451
